# negative regulation of gene expression, epigenetic

Organism: Homo sapiens
Source: Harmonizome dataset GO Biological Process Annotations 2023
Set type: biological process
Association: gene-biological process associations from curated gene annotations
Measurement: association by literature curation

Any epigenetic process that stops, prevents or reduces the rate of gene expression. (Gene Ontology, GO_0045814)

Genes (52):
- TRIM37 (tripartite motif containing 37)
- H1-0 (H1.0 linker histone)
- SIRT2 (sirtuin 2)
- SIRT1 (sirtuin 1)
- LMNA (lamin A/C)
- PPM1D (protein phosphatase, Mg2+/Mn2+ dependent 1D)
- CREBZF (CREB/ATF bZIP transcription factor)
- SUV39H2 (SUV39H2 histone lysine methyltransferase)
- ZNF445 (zinc finger protein 445)
- HDAC5 (histone deacetylase 5)
- DPPA3 (developmental pluripotency associated 3)
- MACROH2A1 (macroH2A.1 histone)
- LMNB1 (lamin B1)
- TNP1 (transition protein 1)
- BAHD1 (bromo adjacent homology domain containing 1)
- HMGA2 (high mobility group AT-hook 2)
- TRIM27 (tripartite motif containing 27)
- SMYD5 (SMYD family member 5)
- EZH2 (enhancer of zeste 2 polycomb repressive complex 2 subunit)
- SIRT6 (sirtuin 6)
- L3MBTL1 (L3MBTL histone methyl-lysine binding protein 1)
- HELLS (helicase, lymphoid specific)
- HMGB1 (high mobility group box 1)
- SPTY2D1 (SPT2 chromatin protein domain containing 1)
- UHRF1 (ubiquitin like with PHD and ring finger domains 1)
- PHF19 (PHD finger protein 19)
- MPHOSPH8 (M-phase phosphoprotein 8)
- TASOR (transcription activation suppressor)
- EPC1 (enhancer of polycomb 1)
- CHEK1 (checkpoint kinase 1)
- H1-9P (H1.9 linker histone, pseudogene)
- UBR2 (ubiquitin protein ligase E3 component n-recognin 2)
- BAZ2A (bromodomain adjacent to zinc finger domain 2A)
- BMI1 (BMI1 proto-oncogene, polycomb ring finger)
- CBX3 (chromobox 3)
- MORC2 (MORC family CW-type zinc finger 2)
- DNMT1 (DNA methyltransferase 1)
- SCMH1 (Scm polycomb group protein homolog 1)
- UHRF2 (ubiquitin like with PHD and ring finger domains 2)
- POLE3 (DNA polymerase epsilon 3, accessory subunit)
- RB1 (RB transcriptional corepressor 1)
- SDR16C5 (short chain dehydrogenase/reductase family 16C member 5)
- PPHLN1 (periphilin 1)
- MACROH2A2 (macroH2A.2 histone)
- HDAC9 (histone deacetylase 9)
- EZH1 (enhancer of zeste 1 polycomb repressive complex 2 subunit)
- LMNB2 (lamin B2)
- KMT2D (lysine methyltransferase 2D)
- INSL6 (insulin like 6)
- SMARCA5 (SNF2 related chromatin remodeling ATPase 5)
- USP7 (ubiquitin specific peptidase 7)
- CTBP1 (C-terminal binding protein 1)

Link: http://amigo.geneontology.org/amigo/term/GO_0045814
